Organism: Homo sapiens
Source: DSigDB
Evidence: ChEMBL activity

Targets (3):
- CDC25B (cell division cycle 25B)
- HSPA1A; HSPA1B: IC50 634.0 nM
- HSPA8 (heat shock protein family A (Hsp70) member 8): IC50 5580.0 nM

Compound: NSC119913
